Organism: Homo sapiens
Source: miEAA, miRPathDB GO Biological process mature

microRNAs (3):
- hsa-miR-145-5p
- hsa-miR-34c-5p
- hsa-miR-34a-5p

microRNA set: endodermal cell fate specification
